Compound: UR-PI376
Species: Homo sapiens
Database: Probes & Drugs

Targets (4):
- HRH1 (histamine receptor H1): cellular pActivity 4.59
- HRH2 (histamine receptor H2): cellular pActivity 5.39
- HRH3 (histamine receptor H3): cellular pActivity 6.21
- HRH4 (histamine receptor H4): cellular pActivity 7.43
